metal response variant WBPhenotype:0000591
Caenorhabditis elegans, WormEnrichr library Phenotypes WormBase 2018

Set type: genes associated with a phenotype

Genes (18):
- C08A9.3 (SID1 transmembrane family member 1)
- cdr-4 (CaDmium Responsive)
- ced-4 (Cell death protein 4)
- K08A8.4 (ncRNA)
- K08A8.8 (ncRNA)
- kgb-1 (GLH-binding kinase 1)
- mdt-15 (Mediator of RNA polymerase II transcription subunit 15)
- mek-1 (Dual specificity mitogen-activated protein kinase kinase mek-1)
- mlk-1 (Mitogen-activated protein kinase kinase kinase mlk-1)
- mtl-2 (Metallothionein-2)
- nlg-1 (Carboxylesterase type B domain-containing protein;Neuroligin-1)
- osm-3 (Osmotic avoidance abnormal protein 3)
- pmk-1 (Mitogen-activated protein kinase pmk-1)
- prdx-2 (Peroxiredoxin prdx-2)
- shc-1 (SHC-transforming protein homolog 1)
- skn-1 (BZIP domain-containing protein;Protein skinhead-1)
- sod-3 (Superoxide dismutase)
- T08G5.1 (Titin)
